GO term: poly(A)+ mRNA export from nucleus
Species: Mus musculus
Database: Gene Ontology annotations
Description: The directed movement of poly(A)+ mRNA out of the nucleus into the cytoplasm.
Identifier: GO:0016973
Synonyms: poly(A) mRNA export from nucleus; poly(A)+ mRNA export from cell nucleus; poly(A)+ mRNA export out of nucleus; poly(A)+ mRNA transport from nucleus to cytoplasm; poly(A)+ mRNA-nucleus export
Parent terms: is a mRNA export from nucleus
Aspect: biological process
Evidence codes: IBA biological aspect of ancestor; IDA direct assay; IEA electronic annotation; IPI physical interaction; ISO sequence orthology; ISS sequence or structural similarity

Genes annotated directly (11):
- Zc3h11a (zinc finger CCCH type containing 11A): involved in, ISS; IBA
- Nxf2 (nuclear RNA export factor 2): acts upstream of or within, IPI with Nxt1 PMID:15820316; IPI with UniProtKB:Q6P250 PMID:15820316
- Pcid2 (PCI domain containing 2): involved in, ISS; IBA; IEA; ISO
- Thoc2l (THO complex subunit 2-like): involved in, IBA; ISO
- Eny2 (ENY2 transcription and export complex 2 subunit): involved in, ISS; IBA; ISO
- Poldip3 (polymerase (DNA-directed), delta interacting protein 3): involved in, IDA PMID:22928037; IBA; IEA; ISO
- Gle1 (GLE1 RNA export mediator): involved in, IEA; IBA
- Pabpn1 (poly(A) binding protein, nuclear 1): involved in, IEA; ISO
- Thoc2 (THO complex 2): involved in, IBA; IEA; ISO
- Nxf1 (nuclear RNA export factor 1): acts upstream of or within, IPI with Nxt1 PMID:15820316; IPI with UniProtKB:Q6P250 PMID:15820316 | involved in, IBA
- Mcm3ap (minichromosome maintenance complex component 3 associated protein): involved in, ISS; IEA; ISO

Genes annotated directly: involved in, IBA (12):
Ran Nxt2 Rasl2-9 Zc3h11d Ddx25 Nup93 Ddx19a Iws1 Nxt1 Nup133 Sarnp Nup160
